microRNA: rno-miR-425-5p
Species: Rattus norvegicus
Database: miRDB v6.0
Method: targets predicted by MirTarget, scored from 50 to 100; a score above 80 is most likely real

Predicted targets, score 80 to 90 (11):
- Dip2c (Dip2 acetate--CoA ligase C)
- Pomt2 (protein-O-mannosyltransferase 2)
- Cyp7a1 (cytochrome P450 family 7 subfamily A member 1)
- Ulk1 (unc-51 like autophagy activating kinase 1)
- Eaf1 (ELL associated factor 1)
- Sdhaf2 (succinate dehydrogenase complex assembly factor 2)
- Ppp4r3a (protein phosphatase 4, regulatory subunit 3A)
- Elk3 (ETS transcription factor ELK3)
- Kat8 (lysine acetyltransferase 8)
- Pdcd10 (programmed cell death 10)
- Kcnd2 (potassium voltage-gated channel subfamily D member 2)

Predicted targets, score 90 to 100 (11):
Bcor, Dek, Dnajc27, Foxj3, Grid2, Hnrnpab, Larp4b, Mmp10, Neto1, Rpgrip1l, Smc1b
